GO term: cadmium ion transmembrane transporter activity
Species: Xenopus tropicalis
Database: Gene Ontology annotations
Description: Enables the transfer of cadmium (Cd) ions from one side of a membrane to the other.
Identifier: GO:0015086
Parent terms: is a transition metal ion transmembrane transporter activity
Aspect: molecular function
Evidence codes: ISS sequence or structural similarity

Genes annotated directly (1):
- slc39a14 (solute carrier family 39 (zinc transporter), member 14): enables, ISS
